# male gonad morphology variant WBPhenotype:0001357

Organism: Caenorhabditis elegans
Source: WormEnrichr library Phenotypes WormBase 2018
Set type: genes associated with a phenotype

Genes (13):
sys-1, fem-3, Y65B4BL.6, gon-16, fkh-6, gon-15, tra-1, dsh-2, B0286.1, mig-14, Y48G8AL.15, gon-14, pop-1
